Organism: Xenopus tropicalis
Source: Gene Ontology annotations
Aspect: molecular function
Evidence codes: IEA electronic annotation

Genes annotated directly: enables, IEA (47):
chrna1, chrna1.2, chrna10, chrna2, chrna3l, chrna4, chrna5, chrna6, chrna7, chrna9, chrnb1, chrnb2, chrnb3, chrnb4, chrnd, chrne, chrng, gabra1, gabra2, gabra3, gabra5, gabra6, gabrb1, gabrb2, gabrb3,
gabrd, gabrg2, gabrg3, gabrp, gabrr1, gabrr3, gabrr4, glra1, glra2, glra3, glrb, htr3a, htr3ala, htr3alb, htr3b, LOC100486148, LOC100487782, LOC100496398, LOC101731452, LOC101735178, LOC116410948, XB5799637

Further genes annotated to more specific terms (30):
- dedd2 (death effector domain containing 2)
- gria1 (glutamate receptor, ionotropic, AMPA 1)
- gria2 (glutamate receptor, ionotropic, AMPA 2)
- gria3 (glutamate receptor, ionotropic, AMPA 3)
- gria4 (glutamate receptor, ionotropic, AMPA 4)
- grid1 (glutamate receptor, ionotropic, delta 1)
- grid2 (glutamate receptor, ionotropic, delta 2)
- grik1 (glutamate receptor, ionotropic, kainate 1)
- grik2 (glutamate receptor, ionotropic, kainate 2)
- grik3 (glutamate receptor, ionotropic, kainate 3)
- grik4 (glutamate receptor, ionotropic, kainate 4)
- grik5 (glutamate receptor, ionotropic, kainate 5)
- grik5l (glutamate ionotropic receptor kainate type subunit 5 like)
- grin1 (glutamate ionotropic receptor NMDA type subunit 1)
- grin2a (glutamate receptor, ionotropic, N-methyl D-aspartate 2A)
- grin2b (glutamate receptor, ionotropic, N-methyl D-aspartate 2B)
- grin2c (glutamate receptor, ionotropic, N-methyl D-aspartate 2C)
- grin2d (glutamate receptor, ionotropic, N-methyl D-aspartate 2D)
- grin3a (glutamate receptor, ionotropic, N-methyl-D-aspartate 3A)
- grin3b (glutamate receptor, ionotropic, N-methyl-D-aspartate 3B)
- LOC100494266
- LOC101732933
- LOC116410385
- p2rx1 (purinergic receptor P2X, ligand gated ion channel, 1)
- p2rx2 (purinergic receptor P2X, ligand gated ion channel, 2)
- p2rx4 (purinergic receptor P2X, ligand gated ion channel, 4)
- p2rx5 (purinergic receptor P2X, ligand gated ion channel, 5)
- p2rx6 (purinergic receptor P2X 6)
- p2rx7 (purinergic receptor P2X, ligand gated ion channel, 7)
- p2rx7.2 (P2X purinoceptor 7 gene 2)

GO term: extracellular ligand-gated monoatomic ion channel activity
Enables the transmembrane transfer of an ion by a channel that opens when a specific extracellular ligand has been bound by the channel complex or one of its constituent parts.
Identifier: GO:0005230
Parent terms: is a ligand-gated monoatomic ion channel activity
Child terms with annotated genes: excitatory extracellular ligand-gated monoatomic ion channel activity (30); inhibitory extracellular ligand-gated monoatomic ion channel activity (4); transmitter-gated monoatomic ion channel activity (51)
